Gene list: TT2609-C02
Species: Homo sapiens
Database: Harmonizome dataset Sanger Dependency Map Cancer Cell Line Proteomics
Description: cell line derived from Thyroid Gland Carcinoma Tumour (Cell Model Passports, SIDM00418)
Link: https://cellmodelpassports.sanger.ac.uk/passports/SIDM00418
Set type: cell line
Association: gene-cell line associations by differential expression of genes across cell lines
Measurement: protein expression by mass spectrometry

Higher abundance (100):
ABHD6, ACACA, AFF2, AHDC1, ALPG, ARHGEF12, BRAT1, CALB2, CAND2, CAPG, CAPNS1, CARM1, CCNT1, CDC23, CDS2, CHMP6, CLTA, CNOT7, CWF19L2, DHRS11, DNAH8, DNAJC9, DNMBP, EIF5, EML4,
ERRFI1, FANCI, FN3KRP, FNIP2, FRMD4A, GEMIN6, GMPR, HDIP1, HGS, IFIT3, IFT46, IRS2, ISG15, KNSTRN, LOC100421265, LOC646034, MED18, MIB1, MICAL3, MKLN1, MLKL, MSL3B, MUC20, NAA25, NCOR2,
NFXL1, NPHS1, NRP2, NSMCE4A, NT5E, PAX5, PCDH7, PEX6, PITPNM1, PLS3, PPM1D, PPM1F, PPP1R14B, PPP1R21, PPWD1, PTGR2, PTPRS, PYGO2, RHOA, RPS6KA3, RSAD1, RTN4IP1, SACK1H, SH3GL1, SH3RF1,
SHPK, SLK, SMYD5, SPAG9, STK24, SUSD2, TAB2, TAF8, TAX1BP3, TFDP1, TLN1, TLN2, TMSB10, TMSB4X, TP53BP2, TRIM4, TUBGCP2, UBAP1, UBTD1, VCL, VEZF1, YEATS4, YIPF1, ZBED1, ZNF148

Lower abundance (98):
- MTX1 (metaxin 1)
- NDUFV1 (NADH:ubiquinone oxidoreductase core subunit V1)
- RPP14 (ribonuclease P/MRP subunit p14)
- SYF2 (SYF2 pre-mRNA splicing factor)
- CTR9 (CTR9 component of Paf1/RNA polymerase II complex)
- RPS27A (ribosomal protein S27a)
- SEPHS2 (selenophosphate synthetase 2)
- EPB41 (erythrocyte membrane protein band 4.1)
- RBPJ (recombination signal binding protein for immunoglobulin kappa J region)
- CCNK (cyclin K)
- SLC30A9 (solute carrier family 30 member 9)
- MAGT1 (magnesium transporter 1)
- PPP4C (protein phosphatase 4 catalytic subunit)
- FANCD2 (FA complementation group D2)
- MDN1 (midasin AAA ATPase 1)
- DOK1 (docking protein 1)
- MESTP4 (mesoderm specific transcript pseudogene 4)
- RNMT (RNA guanine-7 methyltransferase)
- NDUFA2 (NADH:ubiquinone oxidoreductase subunit A2)
- CDK2AP1 (cyclin dependent kinase 2 associated protein 1)
- NMT2 (N-myristoyltransferase 2)
- CHTOP (chromatin target of PRMT1)
- MAD2L1 (mitotic arrest deficient 2 like 1)
- DDOST (dolichyl-diphosphooligosaccharide--protein glycosyltransferase non-catalytic subunit)
- EXD2 (exonuclease 3'-5' domain containing 2)
- NDUFS6 (NADH:ubiquinone oxidoreductase subunit S6)
- CEPT1 (choline/ethanolamine phosphotransferase 1)
- CTBS (chitobiase)
- OR4K3 (olfactory receptor family 4 subfamily K member 3 (gene/pseudogene))
- HELZ (helicase with zinc finger)
- RPP30 (ribonuclease P/MRP subunit p30)
- C8orf82 (chromosome 8 open reading frame 82)
- IRF4 (interferon regulatory factor 4)
- YTHDC1 (YTH N6-methyladenosine RNA binding protein C1)
- SEC23B (SEC23 homolog B, COPII component)
- SPTLC2 (serine palmitoyltransferase long chain base subunit 2)
- C12orf75 (chromosome 12 open reading frame 75)
- JUN (Jun proto-oncogene, AP-1 transcription factor subunit)
- PLGRKT (plasminogen receptor with a C-terminal lysine)
- NDUFS2 (NADH:ubiquinone oxidoreductase core subunit S2)
- TAF12 (TATA-box binding protein associated factor 12)
- NDUFB3 (NADH:ubiquinone oxidoreductase subunit B3)
- PIGT (phosphatidylinositol glycan anchor biosynthesis class T)
- HSP90B1 (heat shock protein 90 beta family member 1)
- NDUFS4 (NADH:ubiquinone oxidoreductase subunit S4)
- THNSL1 (threonine synthase like 1)
- LOC105369582
- WDR3 (WD repeat domain 3)
- MTX2 (metaxin 2)
- PTPN2 (protein tyrosine phosphatase non-receptor type 2)
- TECR (trans-2,3-enoyl-CoA reductase)
- PRIM2 (DNA primase subunit 2)
- EML1 (EMAP like 1)
- COL6A2 (collagen type VI alpha 2 chain)
- NDUFB4 (NADH:ubiquinone oxidoreductase subunit B4)
- GDE1 (glycerophosphodiester phosphodiesterase 1)
- SMC6 (structural maintenance of chromosomes 6)
- SLC16A7 (solute carrier family 16 member 7)
- CHCHD1 (coiled-coil-helix-coiled-coil-helix domain containing 1)
- ARHGAP21 (Rho GTPase activating protein 21)
- RIN1 (Ras and Rab interactor 1)
- ATP6V0D1 (ATPase H+ transporting V0 subunit d1)
- ATRN (attractin)
- PELP1 (proline, glutamate and leucine rich protein 1)
- DHX15 (DEAH-box helicase 15)
- GMEB1 (glucocorticoid modulatory element binding protein 1)
- CCNH (cyclin H)
- IER3IP1 (immediate early response 3 interacting protein 1)
- ID1 (inhibitor of DNA binding 1)
- ITSN2 (intersectin 2)
- NDUFS1 (NADH:ubiquinone oxidoreductase core subunit S1)
- DPCD (deleted in primary ciliary dyskinesia homolog (mouse))
- STK32C (serine/threonine kinase 32C)
- HS2ST1 (heparan sulfate 2-O-sulfotransferase 1)
- TM9SF1 (transmembrane 9 superfamily member 1)
- PRKACA (protein kinase cAMP-activated catalytic subunit alpha)
- HOXD3 (homeobox D3)
- FRA10AC1 (FRA10A associated CGG repeat 1)
- GOLPH3 (golgi phosphoprotein 3)
- RFC5 (replication factor C subunit 5)
- BCAR1 (BCAR1 scaffold protein, Cas family member)
- TCHHL1 (trichohyalin like 1)
- PLCH1 (phospholipase C eta 1)
- NBR1 (NBR1 autophagy cargo receptor)
- KIF14 (kinesin family member 14)
- SETD1A (SET domain containing 1A, histone lysine methyltransferase)
- TRIM3 (tripartite motif containing 3)
- AP3S2 (adaptor related protein complex 3 subunit sigma 2)
- SLC27A1 (solute carrier family 27 member 1)
- TRA2B (transformer 2 beta homolog)
- SLC9A6 (solute carrier family 9 member A6)
- DNAJC19 (DnaJ heat shock protein family (Hsp40) member C19)
- SUDS3 (SIN3A corepressor complex component SDS3)
- LOC100129636
- PWWP2A (PWWP domain containing 2A)
- IPO8 (importin 8)
- RUFY3 (RUN and FYVE domain containing 3)
- PET100 (PET100 cytochrome c oxidase chaperone)
